Organism: Homo sapiens
Source: Gene Ontology annotations
Aspect: molecular function
Evidence codes: IEA electronic annotation

Genes annotated directly (1):
- GUCY1B1: contributes to, IEA

GO term: cytidylate cyclase activity
Catalysis of the reaction: CTP = 3',5'-cyclic CMP + diphosphate + H+.
Identifier: GO:0047805
Parent terms: is a cyclase activity; is a phosphorus-oxygen lyase activity
